Organism: Sus scrofa
Source: Gene Ontology annotations
Aspect: biological process
Evidence codes: IEA electronic annotation

Genes annotated directly (1):
- WNT11 (Wnt family member 11): involved in, IEA

GO term: cloacal septation
The separation of the single opening of the digestive, urinary, and reproductive tracts, the cloaca, into multiple isolated openings during development.
Identifier: GO:0060197
Synonyms: cloaca septation
Parent terms: is a tube morphogenesis; part of cloaca development
